developmental and epileptic encephalopathy 27
Xenopus tropicalis, Alliance of Genome Resources disease annotations

A developmental and epileptic encephalopathy characterized by early onset seizures, delayed psychomotor development and intellectual disability with variable severity that has material basis in heterozygous mutation in the GRIN2B gene on chromosome 12p12.

Identifier: DOID:0080444
Synonyms: DEE27; early infantile epileptic encephalopathy 27; EIEE27
Parent terms: is a early infantile epileptic encephalopathy; is a autosomal dominant disease; is a developmental and epileptic encephalopathy
Evidence codes: IEA electronic annotation

Associated genes (1):
- grin2b (glutamate receptor, ionotropic, N-methyl D-aspartate 2B): implicated via orthology, IEA based on GRIN2B (Hsa)
